Arid4b (AT-rich interaction domain 4B)
Mus musculus, TransmiR v3, ChIP-seq

Level 1: binding at a predicted promoter (3):
mmu-mir-6236, mmu-mir-101c, mmu-mir-7079
